# erythroleukemia cell

Organism: Homo sapiens
Source: TISSUES (Jensen lab), knowledge channel; confidence from 1 to 5
Aspect: BrendaTissueOBO

Cancer cell of the blood-forming tissues in which large numbers of immature, abnormal red blood cells are found in the blood and bone marrow.

Genes annotated directly: confidence 4, UniProtKB-RC (27):
- TFRC (transferrin receptor)
- GRIK3 (glutamate ionotropic receptor kainate type subunit 3)
- IL27RA (interleukin 27 receptor subunit alpha)
- ITGB3 (integrin subunit beta 3)
- PDCD5 (programmed cell death 5)
- FOXC1 (forkhead box C1)
- DCP2 (decapping mRNA 2)
- EPOR (erythropoietin receptor)
- B4GALT2 (beta-1,4-galactosyltransferase 2)
- SIGLEC6 (sialic acid binding Ig like lectin 6)
- NLRP1 (NLR family pyrin domain containing 1)
- SLC12A4 (solute carrier family 12 member 4)
- CRLF3 (cytokine receptor like factor 3)
- NCAPG (non-SMC condensin I complex subunit G)
- PHTF1 (putative homeodomain transcription factor 1)
- GRIK1 (glutamate ionotropic receptor kainate type subunit 1)
- ARHGAP22 (Rho GTPase activating protein 22)
- ITGA2B (integrin subunit alpha 2b)
- GRIK5 (glutamate ionotropic receptor kainate type subunit 5)
- P2RX5 (purinergic receptor P2X 5)
- ZNF232 (zinc finger protein 232)
- HNRNPDL (heterogeneous nuclear ribonucleoprotein D like)
- TFR2 (transferrin receptor 2)
- ZFPM2 (zinc finger protein, FOG family member 2)
- SIGLEC5 (sialic acid binding Ig like lectin 5)
- TLR1 (toll like receptor 1)
- H3BPX4_HUMAN

Identifier: BTO:0000426
Parent terms: is a bone marrow cancer cell; is a leukemia cell
